Gene list: HCC-366
Species: Homo sapiens
Database: Enrichr library DepMap CRISPR GeneDependency CellLines 2023
Set type: genes whose CRISPR knockout reduces the fitness of a cancer cell line
Resource: https://depmap.org/

Genes (259):
ACSL3, ACSL4, ADAM11, ADAMTSL4, ADAMTSL5, ADRM1, AJM1, AMBRA1, ANAPC13, APC, ARF1, ARHGEF11, ARHGEF7, ARID2, ARMC10, ATG9A, ATP2C1, ATP5PO, ATXN7L3, AUP1, C11orf68, C1QTNF4, CA5A, CABP2, CARM1,
CASTOR2, CCNC, CCNF, CDC25B, CDK6, CEP131, CEP55, CERS2, CFAP144, CHTF8, CIT, CKAP2, CLCC1, CLK2, CNOT2, CNOT7, COX6A2, CPAMD8, CRACDL, CREBBP, CRTC2, CRYGD, CSDE1, CSTF2, CTDNEP1,
CXXC1, DAXX, DCP2, DCTN1, DDA1, DMRTB1, DPM2, DPM3, DPY30, DROSHA, DUXA, DYNLT1, EAF1, EDC4, EIF4E2, EIF4EBP1, EPOP, ESCO2, ESRRA, FADD, FAF2, FERMT2, FKBP8, FLCN, FOXM1,
FOXO3, FTCD, GATA3, GGNBP2, GGTLC1, GIGYF2, GNAQ, GOLGA6L6, GOLGA8R, GON4L, GPR179, GPR45, GUCA2A, GZMH, H2AC7, H2AC8, H3-3B, H3C11, H3C4, H3C7, HIGD2A, HMGN1, HNRNPR, HOXA9, HSP90AA1,
HSPA13, IDH3A, IER3IP1, IKBKG, IL1R1, ILK, IMPDH2, INTS13, IPPK, IRS2, ISG15, IST1, KATNB1, KCND3, KHDC4, KIF14, KIF22, KIF2C, KMT2B, KRAS, KRT10, KRTAP10-9, KRTAP17-1, LCE1B, LCMT1,
LEMD2, LIG1, LIN37, LRRC37A3, LRRC37B, LRRC3C, LUC7L2, MAP3K7, MARK2, MBTD1, MED16, MED19, MED24, MED7, MIX23, MT1G, MT2A, MYBL2, MYD88, MZT2A, NABP2, NCOA5, NDE1, NDUFB4, NFE2L3,
NGFR, NME2, NPAS4, NSMCE2, OLFML3, OR10A4, OR4A5, OR4C46, OR51I2, OR6C6, PC, PCNX3, PDCL3, PDS5A, PEF1, PHF12, PIK3R4, PPP2R5C, PROS1, PROZ, PRR3, PRR30, PSMG1, PTBP1, PTPN1,
PYM1, RAB7A, RB1CC1, RBM10, RCC1L, RELA, RETSAT, REV1, RGP1, RGPD4, RNF31, RSRC2, S100A11, SAMD4B, SCYL1, SENP7, SETDB2, SFTA2, SGO2, SHC1, SLC25A5, SLC3A2, SLC4A7, SLX9, SMARCA2,
SMS, SP1, SP3, SPACA7, SPAG5, SPATA31A7, SPTSSA, SSBP3, STARD7, SUPT20H, TADA2B, TADA3, TAF13, TAF3, TAF5L, TAF6L, TCF7, TEAD1, TGIF1, THEM5, TLN1, TM2D3, TMEM167A, TNFAIP3, TNS3,
TP53BP1, TPM2, TRAF2, TRIO, TXNDC9, UAP1, UBE2G2, UBE2S, UBE2V1, UBIAD1, UCN, UFC1, UQCR11, UQCRB, USE1, USP18, VCL, VPS4A, VPS52, VTI1B, WDR73, XPO6, YAP1, YPEL1, YTHDF2,
ZBTB12, ZFP36L1, ZFX, ZNF217, ZNF638, ZNF730, ZNF862, ZNF91, ZNHIT1
